# GO0060412 ventricular septum morphogenesis

Organism: Rattus norvegicus
Source: miEAA, miRWalk GO mature

microRNAs (1):
rno-miR-34a-5p
